Organism: Saccharomyces cerevisiae S288C
Source: Saccharomyces Genome Database phenotype annotations

Genes whose perturbation gives this phenotype (2):
- ATG1 (serine/threonine protein kinase ATG1): null, classical genetics, Ams1p localizes exclusively to a dot structure outside of the vacuole, as compared to vacuolar proxi PMID:20639194; null, classical genetics, Atg34p is no longer transported to the vacuole after rapamycin-induced starvation and autophagy, but PMID:20639194
- ATG11 (autophagy protein ATG11): null, classical genetics, Ams1p vacuolar staining is barely detectable in a dot structure outside of the vacuole, as compared  PMID:20639194

Phenotype: vacuolar transport: decreased (sirolimus)
Parent terms: is a vacuolar transport: decreased
